Organism: Rattus norvegicus
Source: miEAA, miRWalk Pathways mature

microRNAs (1):
rno-let-7d-5p

microRNA set: rno00350 Tyrosine metabolism
